GO term: origin recognition complex
Species: Drosophila melanogaster
Database: Gene Ontology annotations
Description: A multisubunit complex that is located at the replication origins of a chromosome.
Identifier: GO:0000808
Synonyms: ORC; origin of replication recognition complex
Parent terms: is a protein-containing complex; part of chromosome
Child terms with annotated genes: nuclear origin of replication recognition complex (6)
Aspect: cellular component
Evidence codes: IDA direct assay; IEA electronic annotation

Genes annotated directly (4):
- Orc2 (Origin recognition complex subunit 2): part of, IEA
- Orc4 (Origin recognition complex subunit 4): part of, IEA
- Orc5 (Origin recognition complex subunit 5): part of, IEA
- Orc6 (Origin recognition complex subunit 6): part of, IDA PMID:19541634

Further genes annotated to more specific terms (2):
- Orc1 (Origin recognition complex subunit 1)
- Orc3 (Origin recognition complex subunit 3)
